Organism: Homo sapiens
Source: Harmonizome
Phenotype-causing gene mutations of human phenotypes from disease knowledgebases

decreased urinary urate: MOCS1
  Decreased concentration of urate in the urine. (Human Phenotype Ontology, HP_0011935)
mixed hypo- and hyperpigmentation of the skin: ADAR, KRT5
patchy sclerosis of hand bones: GJA1
elevated intracellular cystine: CTNS
  An increased concentration of cystine within cells. This finding can be demonstrated on leukocytes, but is not specific to blood cells. (Human Phenotype Ontology, HP_0003358)
elevated alkaline phosphatase of bone origin: SLC34A1, VCP
  An abnormally increased level of bone isoforms of alkaline phosphatase, tissue-nonspecific isozyme in the blood. (Human Phenotype Ontology, HP_0010639)
type 1 fibers relatively smaller than type 2 fibers: ACTA1, SELENON, TPM3
  The presence of abnormal muscle fiber size such that type 1 fibers are smaller than type 2 fibers. (Human Phenotype Ontology, HP_0003755)
adrenocorticotropic hormone excess: CYP11A1
  Overproduction of adrenocorticotropic hormone (ACTH), which generally leads secondarily to overproduction of cortisol by the adrenal cortex. (Human Phenotype Ontology, HP_0011749)
long ear: WNT7A
  Median longitudinal ear length greater than two SD above the mean determined by the maximal distance from the superior aspect to the inferior aspect of the external ear. (Human Phenotype Ontology, HP_0400004)
increased red cell sickling tendency: HBB
protuberances at ends of long bones: EXT1, EXT2
  The presence of multiple protuberances (bulges, or knobs) at the ends of the long bones. (Human Phenotype Ontology, HP_0003105)
intermittent thrombocytopenia: GP1BA, WAS
  Reduced platelet count that occurs sporadically, i.e., it comes and goes. (Human Phenotype Ontology, HP_0004854)
severe t-cell immunodeficiency: FOXN1, FRAS1, FREM2, GRIP1
absence of stensen duct: FGF10, FGFR2, FGFR3, TP63
abnormality of parotid gland: ATP2A2, FGF10, FGFR2, FGFR3, TCOF1, TP63
  Any abnormality of the parotid glands, which are the salivary glands that are located in the subcutaneous tissues of the face overlying the mandibular ramus and anterior and inferior to the external ear. (Human Phenotype Ontology, HP_0000197)
cerebellar vermis atrophy: CACNA1A, ITPR1, KIF1A, QARS, SACS
  Wasting (atrophy) of the vermis of cerebellum. (Human Phenotype Ontology, HP_0006855)
glandular hypospadias: HOXA13
aplasia/hypoplasia of the fallopian tube: DCAF17, DHH, WNT3, WNT4
  Aplasia or developmental hypoplasia of the fallopian tube. (Human Phenotype Ontology, HP_0008655)
abnormality of the lymphatic vessels: FLT4
cervical segmentation defect: FLNB
  An abnormality related to a defect of vertebral separation of cervical vetebrae during development. (Human Phenotype Ontology, HP_0004632)
congenital nystagmus: CNGB3, FRMD7, LRP5, PAX6
  A pathologic nystagmus, present at birth, characterized by involuntary, rhythmic eye movements; oscillations are usually horizontal in direction. (Human Disease Ontology, DOID_9649)
triangular-shaped open mouth: INPP5E
  A facial appearance characterized by a permanently or nearly permanently opened mouth, in which the upper lip is tented in a way that the opened mouth has the appearance of a triangle. (Human Phenotype Ontology, HP_0200096)
rhegmatogenous retinal detachment: COL2A1
  A type of retinal detachment associated with a retinal tear, that is, with a break in the retina that allows fluid to pass from the vitreous space into the subretinal space between the sensory retina and the retinal pigment epithelium. (Human Phenotype Ontology, HP_0012230)
aplasia/hypoplasia of the sweat glands: CHUK, EDA, NFKBIA, TBX3
  Absence or developmental hypoplasia of the sweat glands. (Human Phenotype Ontology, HP_0011135)
subsarcolemmal accumulations of abnormally shaped mitochondria: TWNK, ISCU, POLG, SLC25A4, TYMP
  An abnormally increased number of mitochondria in the cytoplasma adjacent to the sarcolemma (muscle cell membrane), whereby the mitochondria also possess an abnormal morphology. (Human Phenotype Ontology, HP_0003548)
deficiency of n-acetylglucosamine-1-phosphotransferase: GNPTAB
  N-acetylglucosamine-1-phosphotransferase catalyzes the initial step in the synthesis of the mannose 6-phosphate determinant required for efficient intracellular targeting of newly synthesized lysosomal hydrolases to the lysosome. (Human Phenotype Ontology, HP_0003264)
distal urethral duplication: GLI3
aplasia/hypoplasia of the 2nd finger: BMP2, BMPR1B, COL2A1, GDF5, IRX5, RUNX2
  A small/hypoplastic or absent/aplastic 2nd finger. (Human Phenotype Ontology, HP_0006264)
osteolytic defects of the distal phalanges of the toes: LMNA, ZMPSTE24
choroidal sclerosis: CHM, CYP4V2, MED12, RS1
  OMIM mapping confirmed by DO. [SN]. (Human Disease Ontology, DOID_980)
abnormality of urine hormone level: NR3C1
  An abnormal concentration of a hormone in the urine. (Human Phenotype Ontology, HP_0012029)

Collection: HPO Gene-Disease Associations
